# Fused Cornea And Lens (MP:0001307)

Organism: Mus musculus
Source: Enrichr library KOMP2 Mouse Phenotypes 2022
Set type: genes associated with a phenotype
Resource: https://www.mousephenotype.org/

Genes (26):
Abcg2, Agap1, Agbl1, Apmap, Aqp11, Btbd7, Camsap3, Cubn, Hipk4, Ik, Kdm8, Klk13, Myo10, Olfml2b, Pex6, Pfn1, Plekha5, Ppat, Rnf168, Slc1a1, Snapin, Spred2, Tex2, Trim39, Ube3b,
Zbtb4
